# secretory granule membrane (GO:0030667)

Organism: Rattus norvegicus
Source: miEAA, GO Annotations indirect mature

microRNAs (3):
rno-miR-292-5p, rno-miR-30a-5p, rno-miR-30e-5p
